Organism: Homo sapiens
Source: miEAA, NPInter mature

microRNAs (213):
hsa-miR-101-3p, hsa-miR-103a-2-5p, hsa-miR-106a-3p, hsa-miR-106b-3p, hsa-miR-107, hsa-miR-1224-3p, hsa-miR-124-3p, hsa-miR-1244, hsa-miR-1245a, hsa-miR-1252-5p, hsa-miR-1256, hsa-miR-1264, hsa-miR-127-3p, hsa-miR-128-3p, hsa-miR-1282, hsa-miR-1284, hsa-miR-129-2-3p, hsa-miR-1297, hsa-miR-1298-5p, hsa-miR-1305, hsa-miR-130a-3p, hsa-miR-130b-3p, hsa-miR-132-3p, hsa-miR-138-2-3p, hsa-miR-139-3p,
hsa-miR-140-3p, hsa-miR-141-3p, hsa-miR-142-3p, hsa-miR-144-3p, hsa-miR-148a-3p, hsa-miR-148b-3p, hsa-miR-152-3p, hsa-miR-154-3p, hsa-miR-17-3p, hsa-miR-186-3p, hsa-miR-188-3p, hsa-miR-18a-3p, hsa-miR-18b-3p, hsa-miR-190a-5p, hsa-miR-1911-3p, hsa-miR-196b-3p, hsa-miR-199a-3p, hsa-miR-199a-5p, hsa-miR-199b-3p, hsa-miR-199b-5p, hsa-miR-19b-1-5p, hsa-miR-200a-3p, hsa-miR-205-3p, hsa-miR-208a-3p, hsa-miR-208b-3p,
hsa-miR-20a-3p, hsa-miR-20b-3p, hsa-miR-21-3p, hsa-miR-2115-3p, hsa-miR-212-5p, hsa-miR-216a-3p, hsa-miR-217-5p, hsa-miR-218-1-3p, hsa-miR-223-3p, hsa-miR-224-5p, hsa-miR-25-3p, hsa-miR-26a-2-3p, hsa-miR-26b-3p, hsa-miR-27a-3p, hsa-miR-27b-3p, hsa-miR-28-3p, hsa-miR-296-3p, hsa-miR-29b-2-5p, hsa-miR-301a-3p, hsa-miR-301b-3p, hsa-miR-302a-3p, hsa-miR-302b-3p, hsa-miR-302c-3p, hsa-miR-302d-3p, hsa-miR-302e,
hsa-miR-302f, hsa-miR-3065-3p, hsa-miR-3074-3p, hsa-miR-3119, hsa-miR-3129-5p, hsa-miR-3133, hsa-miR-3142, hsa-miR-3143, hsa-miR-3145-3p, hsa-miR-3148, hsa-miR-3156-5p, hsa-miR-3167, hsa-miR-3173-3p, hsa-miR-3185, hsa-miR-3190-5p, hsa-miR-32-3p, hsa-miR-323a-3p, hsa-miR-324-3p, hsa-miR-328-3p, hsa-miR-329-3p, hsa-miR-330-3p, hsa-miR-33a-3p, hsa-miR-33b-3p, hsa-miR-340-3p, hsa-miR-340-5p,
hsa-miR-346, hsa-miR-34c-3p, hsa-miR-361-3p, hsa-miR-362-5p, hsa-miR-363-3p, hsa-miR-363-5p, hsa-miR-3666, hsa-miR-367-3p, hsa-miR-3681-3p, hsa-miR-369-3p, hsa-miR-370-3p, hsa-miR-372-3p, hsa-miR-373-3p, hsa-miR-376c-3p, hsa-miR-377-3p, hsa-miR-410-3p, hsa-miR-412-3p, hsa-miR-4261, hsa-miR-4266, hsa-miR-4272, hsa-miR-4282, hsa-miR-4286, hsa-miR-4288, hsa-miR-4295, hsa-miR-452-3p,
hsa-miR-454-3p, hsa-miR-4676-3p, hsa-miR-4735-3p, hsa-miR-485-3p, hsa-miR-488-3p, hsa-miR-493-3p, hsa-miR-493-5p, hsa-miR-494-3p, hsa-miR-495-3p, hsa-miR-497-3p, hsa-miR-501-3p, hsa-miR-502-5p, hsa-miR-506-3p, hsa-miR-507, hsa-miR-508-3p, hsa-miR-513b-5p, hsa-miR-518a-3p, hsa-miR-518b, hsa-miR-518c-3p, hsa-miR-518d-3p, hsa-miR-518f-3p, hsa-miR-519a-3p, hsa-miR-519b-3p, hsa-miR-519c-3p, hsa-miR-519d-3p,
hsa-miR-520a-5p, hsa-miR-520b-3p, hsa-miR-520c-3p, hsa-miR-520d-3p, hsa-miR-520d-5p, hsa-miR-520e-3p, hsa-miR-520g-3p, hsa-miR-520h, hsa-miR-524-3p, hsa-miR-526b-3p, hsa-miR-527, hsa-miR-532-3p, hsa-miR-539-3p, hsa-miR-543, hsa-miR-544a, hsa-miR-548a-3p, hsa-miR-548a-5p, hsa-miR-548b-3p, hsa-miR-548c-3p, hsa-miR-548d-3p, hsa-miR-548e-3p, hsa-miR-548f-3p, hsa-miR-548h-5p, hsa-miR-548i, hsa-miR-548j-5p,
hsa-miR-548k, hsa-miR-548l, hsa-miR-548m, hsa-miR-548n, hsa-miR-548p, hsa-miR-548t-5p, hsa-miR-548w, hsa-miR-548x-3p, hsa-miR-551b-3p, hsa-miR-559, hsa-miR-5590-3p, hsa-miR-5688, hsa-miR-570-3p, hsa-miR-579-3p, hsa-miR-582-3p, hsa-miR-587, hsa-miR-590-3p, hsa-miR-607, hsa-miR-615-3p, hsa-miR-616-3p, hsa-miR-629-3p, hsa-miR-632, hsa-miR-655-3p, hsa-miR-670-5p, hsa-miR-6835-3p,
hsa-miR-7-1-3p, hsa-miR-7-2-3p, hsa-miR-759, hsa-miR-876-5p, hsa-miR-889-3p, hsa-miR-891b, hsa-miR-892c-3p, hsa-miR-9-3p, hsa-miR-9-5p, hsa-miR-921, hsa-miR-92a-1-5p, hsa-miR-92b-3p, hsa-miR-93-3p

microRNA set: FUBP1
